Organism: Homo sapiens
Source: GTRD 20.06 (part 5 of 5)
Method: at least one ChIP-seq meta-cluster of the factor in the promoter, -1000 to +100 bp from the transcription start site

Bound genes, continued:
RPL37A, RPL37A-DT, RPL38, RPL4, RPL4P6, RPL5, RPL6, RPL7, RPL7A, RPL7AP26, RPL7AP47, RPL7AP60, RPL7AP74, RPL7AP8, RPL7AP83, RPL7L1P8, RPL7P50, RPL8, RPL9, RPL9P24, RPL9P27, RPLP0, RPLP0P10, RPLP0P12, RPLP0P3,
RPLP1P13, RPLP2, RPN1, RPN2, RPP14, RPP25L, RPPH1, RPRD1B, RPS10, RPS10-NUDT3, RPS11, RPS12, RPS13, RPS14, RPS15, RPS15A, RPS15AP23, RPS15AP29, RPS16, RPS17, RPS17P6, RPS18, RPS18P10, RPS19, RPS19BP1,
RPS2, RPS20, RPS20P29, RPS21, RPS21-DT, RPS23, RPS23P10, RPS23P9, RPS24, RPS25, RPS25P7, RPS26, RPS26P59, RPS27, RPS27AP19, RPS27L, RPS27P30, RPS28, RPS29, RPS2P13, RPS2P36, RPS2P46, RPS2P49, RPS3, RPS3A,
RPS3AP7, RPS4X, RPS4XP16, RPS5P5, RPS6, RPS6KA1, RPS6KA2, RPS6KA2-IT1, RPS6KA4, RPS6KB2, RPS6P8, RPS7, RPS7P3, RPS8, RPS9, RPSA, RPSAP31, RPSAP54, RPSAP65, RPSAP74, RPTOR, RPUSD1, RPUSD4, RRAGA, RRAGB,
RRAGC, RRAGC-DT, RRAS, RRAS2, RRBP1, RREB1, RRM2, RRM2B, RRN3, RRP1, RRP12, RRP15, RRP1B, RRP7A, RRP8, RRP9, RRS1, RRS1-DT, RSAD1, RSAD2, RSBN1, RSF1, RSL24D1, RSPH3, RSPO2,
RSPRY1, RSRC1, RSRC2, RSRP1, RSU1, RTBDN, RTCA, RTEL1, RTEL1-TNFRSF6B, RTF2, RTKN2, RTL10, RTL3, RTL4, RTL8B, RTN3, RTN4, RTN4R, RTN4RL2, RTTN, RUFY1, RUNX1T1, RUNX2, RUSC1, RUSC1-AS1,
RUVBL1, RWDD1, RWDD2A, RWDD2B, RXFP1, RXFP4, RXRA, RXRB, RYR1, RYR3, S100A1, S100A10, S100A11, S100A13, S100A14, S100A16, S100A2, S100A3, S100A4, S100Z, SAA4, SAAL1, SAC3D1, SACK1A, SACK1E,
SACK1F, SACM1L, SAE1, SAFB, SAFB2, SALL1, SALL4, SAMD10, SAMD11, SAMD13, SAMD14, SAMD4A, SAMD4B, SAMSN1, SANBR, SAP130, SAP30, SAP30-DT, SAP30BP, SAP30BP-AS1, SAP30L, SAP30L-AS1, SAR1A, SAR1B, SARDH,
SART1, SASH1, SASS6, SAT1, SAT1-DT, SATB2, SAV1, SAXO1, SAXO3, SBF1, SBF2, SBF2-AS1, SBNO2, SC5D, SCAANT1, SCAF11, SCAI, SCAMP1, SCAMP1-AS1, SCAMP3, SCAMP4, SCAP, SCAPER, SCARA3, SCARB2,
SCARNA17, SCARNA2, SCAT2, SCAT8, SCD, SCFD2, SCG5, SCGB1D2, SCGB2A1, SCLY, SCMH1, SCML1, SCML2, SCN1A, SCN4B, SCN8A, SCNN1A, SCNN1D, SCNN1G, SCO1, SCO2, SCOC, SCP2, SCPEP1, SCRIB,
SCRN1, SCRN2, SCRN3, SCTR-AS1, SCUBE1, SCUBE2, SCYL1, SCYL2, SCYL2P1, SDAD1, SDC1, SDC2, SDCBP, SDCBP2, SDCCAG8, SDE2, SDF4, SDHAF2, SDHAF3, SDHAP1, SDHAP2, SDHC, SDHD, SDK1, SDS,
SDSL, SEC11A, SEC11C, SEC13, SEC14L1, SEC14L2, SEC16A, SEC22B, SEC22C, SEC23A, SEC23IP, SEC24B-AS1, SEC24D, SEC31A, SEC31B, SEC61A2, SEC62, SECISBP2, SECISBP2L, SECTM1, SEH1L, SEL1L, SELENBP1, SELENOF, SELENOH,
SELENOI, SELENOP, SELENOT, SELENOW, SELL, SELPLG, SEM1, SEMA3A, SEMA3B, SEMA3C, SEMA3D, SEMA3E, SEMA3F, SEMA4A, SEMA4B, SEMA4C, SEMA4D, SEMA4F, SEMA5B, SEMA6A, SENP3, SENP6, SEPSECS, SEPTIN1, SEPTIN10,
SEPTIN11, SEPTIN2, SEPTIN4-AS1, SEPTIN5, SEPTIN7, SEPTIN7P1, SEPTIN7P13, SEPTIN7P2, SEPTIN8, SEPTIN9, SEPTIN9-DT, SERAC1, SERBP1, SERF2, SERGEF, SERINC2, SERINC4, SERINC5, SERP1, SERPINA1, SERPINA11, SERPINA12, SERPINA5, SERPINA7, SERPINB1,
SERPINB10, SERPINB2, SERPINB6, SERPINB7, SERPINB8, SERPINB9, SERPINC1, SERPINE1, SERPINE2, SERPINF1, SERPINF2, SERTAD2, SERTAD3, SERTAD3-AS1, SERTAD4, SESN1, SESN3, SET, SETBP1, SETD1A, SETD2, SETD3, SETD5, SETD6, SETD9,
SETDB1, SETP11, SETX, SEZ6, SF3A2, SF3A3, SF3B1, SF3B2, SF3B3, SF3B4, SF3B5, SF3B6, SFI1, SFN, SFPQ, SFR1, SFRP5, SFSWAP, SFT2D3, SFTPB, SFTPD, SFXN2, SFXN5, SGCD, SGF29,
SGIP1, SGK1, SGMS1, SGMS2, SGO1, SGO2, SGPP1, SGPP2, SGSH, SGSM1, SGSM2, SGTA, SH2B1, SH2B2, SH2B3, SH2D3A, SH2D4A, SH2D5, SH2D6, SH2D7, SH3BGR, SH3BGRL, SH3BGRL2, SH3BP1, SH3BP2,
SH3BP4, SH3D19, SH3GL1, SH3GLB2, SH3KBP1, SH3PXD2A, SH3RF1, SH3RF2, SH3TC1, SH3TC2, SH3TC2-DT, SH3YL1, SHANK2, SHARPIN, SHB, SHC1, SHC4, SHCBP1, SHF, SHFL, SHISA5, SHKBP1, SHLD1, SHLD3, SHPK,
SHPRH, SHQ1, SHROOM3, SHTN1, SIAH1, SIGIRR, SIGMAR1, SIK2, SIK3, SIKE1, SIL1, SIM2, SINHCAF, SIPA1L1, SIPA1L1-AS1, SIPA1L3, SIRAL1, SIRAL2, SIRPA, SIRT1, SIRT3, SIRT4, SIVA1, SIX5, SKA2,
SKA3, SKAP2, SKIC2, SKIC3, SKIC8, SKIDA1, SKIL, SKP1, SLAIN1, SLAIN2, SLBP, SLC10A4, SLC10A7, SLC11A2, SLC12A7, SLC12A8, SLC13A3, SLC14A1, SLC15A2, SLC15A4, SLC16A1, SLC16A13, SLC16A3, SLC16A5, SLC16A6,
SLC17A1, SLC17A2, SLC17A5, SLC17A6, SLC17A7, SLC17A9, SLC19A1, SLC19A2, SLC19A3, SLC1A2, SLC1A4, SLC1A5, SLC20A1, SLC20A2, SLC22A10, SLC22A11, SLC22A16, SLC22A23, SLC22A4, SLC22A5, SLC22A8, SLC23A1, SLC24A1, SLC25A1, SLC25A10,
SLC25A12, SLC25A13, SLC25A16, SLC25A20, SLC25A23, SLC25A24, SLC25A25, SLC25A26, SLC25A27, SLC25A28, SLC25A3, SLC25A32, SLC25A36, SLC25A37, SLC25A38, SLC25A4, SLC25A40, SLC25A44, SLC25A45, SLC25A46, SLC25A51, SLC26A11, SLC26A2, SLC26A7, SLC26A8,
SLC27A1, SLC27A3, SLC27A4, SLC27A5, SLC28A1, SLC28A2-AS1, SLC28A3, SLC29A1, SLC29A3, SLC2A1, SLC2A13, SLC2A14, SLC2A3, SLC2A4, SLC2A4RG, SLC2A5, SLC2A8, SLC2A9, SLC2A9-AS1, SLC30A1, SLC30A10, SLC30A5, SLC30A7, SLC30A9, SLC31A1,
SLC31A2, SLC33A1, SLC33A2, SLC34A1, SLC34A2, SLC35A2, SLC35A3, SLC35A5, SLC35B1, SLC35B2, SLC35B3, SLC35C1, SLC35D4, SLC35E1, SLC35E2B, SLC35E4, SLC35F5, SLC35F6, SLC36A1, SLC37A2, SLC37A3, SLC38A10, SLC38A12, SLC38A2, SLC38A2-AS1,
SLC38A4-AS1, SLC38A6, SLC38A7, SLC38A8, SLC38A9, SLC39A1, SLC39A10, SLC39A11, SLC39A12-AS1, SLC39A13, SLC39A14, SLC39A3, SLC39A4, SLC39A6, SLC39A8, SLC3A2, SLC41A1, SLC41A2, SLC41A3, SLC43A1, SLC44A1, SLC44A2, SLC44A4, SLC45A4, SLC46A1,
SLC46A2, SLC47A2, SLC48A1, SLC49A4, SLC4A2, SLC4A4, SLC4A5, SLC4A7, SLC4A8, SLC50A1, SLC51A, SLC5A1, SLC5A3, SLC5A5, SLC5A6, SLC60A1, SLC60A2, SLC60A2-DT, SLC61A1, SLC67A1, SLC67A1-AS, SLC6A12, SLC6A13, SLC6A20, SLC6A3,
SLC6A6, SLC6A9, SLC71A2, SLC71A3P, SLC75A1, SLC7A1, SLC7A11, SLC7A2, SLC7A6, SLC7A6OS, SLC7A7, SLC7A8, SLC8A2, SLC9A1, SLC9A3-OT1, SLC9A5, SLC9A7, SLC9A9, SLC9B1, SLCO2A1, SLCO2B1, SLCO3A1, SLCO4A1, SLCO4A1-AS1, SLEAR,
SLF1, SLFN12, SLFN12L, SLFN13, SLIRP, SLIT2-IT1, SLIT3, SLITRK6, SLMAP, SLPI, SLU7, SLX4, SLX9, SMAD1, SMAD2, SMAD3, SMAD3-AS1, SMAD4, SMAD5, SMAD6, SMAD7, SMAD9, SMAP2, SMARCA2, SMARCA4,
SMARCAD1, SMARCAD1-DT, SMARCAL1, SMARCC2, SMARCD1, SMARCD2, SMARCD3, SMARCE1, SMASR, SMC2, SMC3, SMC4, SMC5, SMC6, SMCO2, SMCR8, SMG1, SMG1P1, SMG1P3, SMG1P5, SMG5, SMG6, SMG7, SMG7-AS1, SMG8,
SMG9, SMIM1, SMIM10, SMIM12, SMIM19, SMIM2-AS1, SMIM22, SMIM26, SMIM29, SMIM29-AS1, SMIM30, SMIM36, SMKR1, SMNDC1, SMNP, SMO, SMPD1, SMPD2, SMPD3, SMPD4, SMYD2, SMYD3, SMYD3-AS1, SMYD4, SNAP23,
SNAP29, SNAP47, SNAPC2, SNAPC3, SNAPC4, SNAPC5, SNCG, SND1, SNED1, SNF8, SNHG1, SNHG10, SNHG11, SNHG15, SNHG17, SNHG19, SNHG25, SNHG29, SNHG3, SNHG32, SNHG33, SNHG5, SNHG7, SNHG8, SNIP1,
SNORA13, SNORA14B, SNORA21, SNORA24, SNORA50C, SNORA57, SNORA63, SNORA73A, SNORA78, SNORA80D, SNORC, SNORD101, SNORD104, SNORD118, SNORD121B, SNORD12C, SNORD13, SNORD13P3, SNORD15A, SNORD25, SNORD26, SNORD27, SNORD3D, SNORD3J, SNORD42B,
SNORD45C, SNORD46, SNORD48, SNORD54, SNORD55, SNORD58B, SNORD60, SNORD63B, SNORD84, SNORD97, SNRK, SNRNP200, SNRNP25, SNRNP27, SNRNP35, SNRNP48, SNRNP70, SNRPA, SNRPA1, SNRPA1-DT, SNRPB, SNRPB2, SNRPC, SNRPD1, SNRPD2,
SNRPD3, SNRPE, SNRPG, SNTB1, SNTB2, SNUPN, SNX1, SNX10-AS1, SNX12, SNX14, SNX15, SNX16, SNX17, SNX19, SNX22, SNX25, SNX25P1, SNX29, SNX29P2, SNX30, SNX30-DT, SNX31, SNX5, SNX8, SOAT1,
SOCS1, SOCS2, SOCS3, SOCS3-DT, SOCS4, SOCS5, SOCS6, SOCS7, SOD2, SOD3, SORBS1, SORBS2, SORBS2-AS1, SORBS3, SORL1, SORT1, SOS1, SOWAHC, SOX2-OT, SOX5, SOX6, SOX9, SOX9-AS1, SP1, SP100,
SP110, SP140, SP140L, SP3, SP5, SP7, SP8, SPACA5, SPACA7, SPACDR, SPAG1, SPAG16, SPAG4, SPAG5, SPAG7, SPAG8, SPAG9, SPARC, SPART, SPART-AS1, SPAST, SPATA12, SPATA13, SPATA17, SPATA20,
SPATA24, SPATA2L, SPATA4, SPATA6L, SPATS2, SPATS2L, SPC24, SPC25, SPCS1, SPCS2, SPDYC, SPECC1, SPECC1L, SPEF1, SPEF2, SPG11, SPG21, SPHK1, SPIDR, SPIN2B, SPINK13, SPINK4, SPINK9, SPINT2, SPIRE1,
SPIRE2, SPMIP8, SPN, SPNS1, SPNS2, SPNS3, SPOCD1, SPON2, SPOP, SPOUT1, SPP1, SPPL2A, SPPL2B, SPPL3, SPRED1, SPRED2, SPRING1, SPRY2, SPRY4, SPRYD4, SPSB1, SPSB3, SPTA1, SPTAN1, SPTB,
SPTBN5, SPTLC1, SPTLC1P1, SPX, SQSTM1, SRA1, SRARP, SRBD1, SRCAP, SRCIN1, SRD5A1, SRD5A3-AS1, SREBF1, SREBF2, SREK1, SRFBP1, SRGAP2, SRGAP3, SRGN, SRI, SRM, SRMS, SRP14-DT, SRP14P4, SRP19,
SRP54, SRP68, SRP72P2, SRPK1, SRPK2, SRPRA, SRPX2, SRRD, SRRM1, SRRM2, SRRM2-AS1, SRRM3, SRRM5, SRRT, SRSF1, SRSF10, SRSF11, SRSF2, SRSF3, SRSF4, SRSF6, SRSF7, SRSF8, SRXN1, SS18,
SS18L1, SS18L2, SSBP1, SSBP2, SSBP3, SSBP3P5, SSBP4, SSC4D, SSC5D, SSH1, SSNA1, SSPN, SSPN-AS1, SSR1, SSR1P2, SSR2, SSR3, SSR4P1, SSTR5, SSTR5-AS1, SSU72, SSU72-AS1, SSUH2, SSX2IP, ST14,
ST20, ST20-MTHFS, ST3GAL1, ST3GAL2, ST3GAL5, ST3GAL6, ST6GAL1, ST6GAL2, ST6GALNAC3, ST7L, ST8SIA1, ST8SIA5, ST8SIA6, STAG1-DT, STAG2, STAG3L3, STAG3L4, STAM, STAM-DT, STAM2, STAMBP, STAP1, STAP2, STAR, STARD10,
STARD13, STARD3NL, STARD4, STARD7, STARD8, STAT1, STAT2, STAT3, STAT4, STAT5B, STAT6, STAU1, STAU2, STC2, STEAP2, STEAP2-AS1, STEAP3, STEEP1, STIL, STIM1, STIM2, STING1, STIP1, STK10, STK11IP,
STK16, STK17A, STK17B, STK24, STK25, STK3, STK32C, STK35, STK36, STK38, STK38L, STK4, STK4-DT, STK40, STKLD1, STMN1, STMN3, STMND1, STMP1, STN1, STOML1, STOML2, STON2, STOX1, STPG1,
STRA6, STRADA, STRADB, STRAP, STRBP, STRC, STRN3, STT3A, STT3A-AS1, STT3B, STUB1, STUB1-DT, STUM, STX10, STX12, STX16, STX16-NPEPL1, STX17, STX18, STX18-AS1, STX19, STX1A, STX1B, STX3, STX4,
STX5, STX5-DT, STX6, STX8, STXBP1, STXBP3, STXBP4, STXBP5-AS1, STXBP6, STYK1, STYXL1, SUB1, SUCLA2, SUCLA2-AS1, SUCLG1, SUCO, SUDS3, SUFU, SUGCT, SUGP1, SUGP2, SUGT1, SUGT1-DT, SUGT1P1, SUGT1P3,
SULT1A1, SULT1A2, SULT1B1, SULT1C2, SULT1E1, SULT2A1, SULT2B1, SUMF2, SUMO2P12, SUMO3, SUN1, SUN2, SUPT16H, SUPT20H, SUPT4H1, SUPT5H, SUPV3L1, SUSD1, SUSD2, SUSD4, SUV39H1, SUV39H2, SV2C, SVBP, SVEP1,
SVIL, SVIL-AS1, SVIP, SVOP, SVOPL, SWAP70, SYAP1, SYBU, SYCN, SYCP2, SYCP2L, SYDE1, SYDE2, SYF2, SYK, SYMPK, SYNC, SYNCRIP, SYNDIG1, SYNE1, SYNE2, SYNE3, SYNE4, SYNGAP1, SYNGR4,
SYNJ2BP, SYNJ2BP-COX16, SYNPO, SYNPO2L, SYNRG, SYP, SYPL1, SYPL2, SYT12, SYT17, SYT7, SYT8, SYT9-AS1, SYTL1, SYTL2, SYTL4, SYVN1, SZRD1, SZT2, TAB1, TAB2, TAB3, TACC1, TACC2, TACC3,
TACO1, TACR1, TACR1-AS1, TACSTD2, TADA1, TADA2A, TADA3, TAF1, TAF10, TAF11, TAF13, TAF15, TAF1A, TAF1A-AS1, TAF1C, TAF1D, TAF2, TAF3, TAF4, TAF5, TAF6, TAF7L, TAF8, TAF9, TAFA2,
TAFAZZIN, TAGLN2, TAMALIN, TANC1, TANC2, TANGO6, TANK, TAOK1, TAP1, TAPBPL, TARBP2, TARDBP, TARS1, TARS2, TAS1R1, TASL, TAT-AS1, TATDN1, TATDN1P1, TATDN2, TATDN3, TAX1BP1-AS1, TAX1BP3, TBC1D1, TBC1D10A,
TBC1D10B, TBC1D10C, TBC1D13, TBC1D14, TBC1D15, TBC1D16, TBC1D17, TBC1D19, TBC1D20, TBC1D22A, TBC1D22B, TBC1D23, TBC1D24, TBC1D29P, TBC1D2B, TBC1D30, TBC1D4, TBC1D5, TBC1D8, TBC1D8-AS1, TBC1D8B, TBC1D9, TBC1D9B, TBCB, TBCC,
TBCD, TBCEL, TBCK, TBILA, TBK1, TBKBP1, TBL1X, TBL1XR1, TBL2, TBL3, TBP, TBPL1, TBX1, TBX10, TBX15, TBX18, TBX18-AS1, TBX4, TCAIM, TCAM1P, TCAP, TCEA1, TCEA2, TCEAL4, TCEANC,
TCEANC2, TCF12, TCF3, TCF4, TCF4-AS1, TCF7, TCFL5, TCIRG1, TCOF1, TCP11L1, TCP11L2, TCTA, TCTN1, TCTN2, TCTN3, TDG, TDP1, TDP2, TDRD3, TDRD7, TDRKH, TDRKH-AS1, TEAD2, TEC, TECPR1,
TECPR2, TECR, TEDC1, TEDC2-AS1, TEF, TEFM, TEMN3-AS1, TEN1, TEN1-CDK3, TENM3, TENT2, TENT4B, TENT5A, TENT5B, TENT5C-DT, TEPSIN, TERF2, TES, TESK2, TESMIN, TET1, TEX10, TEX14, TEX2, TEX26-AS2,
TEX30, TF, TFAM, TFAP2A, TFAP2C, TFAP4, TFB1M, TFB2M, TFDP1, TFDP2, TFEB, TFF1, TFIP11, TFIP11-DT, TFPI, TFPT, TFR2, TFRC, TG, TGDS, TGFA, TGFB1, TGFB1I1, TGFBI, TGFBR2,
TGFBR3, TGFBRAP1, TGIF1, TGILR, TGM2, TGM5, TGOLN2, TGS1, TH2LCRR, THADA, THAP10, THAP3, THAP4, THAP5, THAP7, THAP7-AS1, THAP8, THAP9, THBS1, THBS3-AS1, THBS4, THBS4-AS1, THEM4, THOC2, THOC5,
THOC6, THRA, THRAP3, THSD4, THTPA, THUMPD1, THUMPD3, THUMPD3-AS1, TIAL1, TICAM1, TICAM2, TICRR, TIE1, TIFA, TIGD2, TIGD4, TIGD5, TIGD6, TIGIT, TIMCC, TIMM10, TIMM10B, TIMM13, TIMM17A, TIMM17B,
TIMM21, TIMM22, TIMM23, TIMM23B, TIMM29, TIMM44, TIMM50, TIMM8A, TIMM8B, TIMM9, TIMMDC1, TIMP1, TIMP2, TINAGL1, TINF2, TIPARP, TIPE1, TIPIN, TJAP1, TJP1, TJP2, TJP3, TK1, TK2, TKFC,
TKTL2, TLCD1, TLCD3B, TLCD4, TLCD4-RWDD3, TLE2, TLE3, TLE5, TLE6, TLK1, TLK2, TLL1, TLN2, TLNRD1, TLR1, TLR4, TLR5, TLR6, TLR9, TLX3, TM2D1, TM4SF1, TM4SF1-AS1, TM4SF4, TM4SF5,
TM7SF2, TM7SF3, TM9SF1, TM9SF4, TMA16, TMBIM1, TMBIM4, TMBIM6, TMC1, TMC5-AS1, TMC6, TMC8, TMCC1, TMCC1-DT, TMCC2, TMCC3, TMCO1, TMCO6, TMED1, TMED2, TMED3, TMED5, TMED7, TMED7-TICAM2, TMED9,
TMEM100, TMEM105, TMEM106A, TMEM11, TMEM11-DT, TMEM115, TMEM116, TMEM120B, TMEM123, TMEM123-DT, TMEM126A, TMEM126B, TMEM129, TMEM131, TMEM131L, TMEM134, TMEM138, TMEM139, TMEM140, TMEM147, TMEM147-AS1, TMEM14B, TMEM14C, TMEM156, TMEM160,
TMEM161B, TMEM161B-DT, TMEM163, TMEM167A, TMEM167B, TMEM167B-DT, TMEM170A, TMEM177, TMEM179B, TMEM18, TMEM18-DT, TMEM183A, TMEM184A, TMEM184B, TMEM192, TMEM201, TMEM203, TMEM204, TMEM208, TMEM209, TMEM212, TMEM214, TMEM217, TMEM221, TMEM222,
TMEM223, TMEM229B, TMEM230, TMEM232, TMEM233, TMEM242, TMEM243, TMEM244, TMEM245, TMEM248, TMEM25, TMEM250, TMEM253, TMEM254, TMEM255A, TMEM258, TMEM259, TMEM26-AS1, TMEM260, TMEM263, TMEM263-DT, TMEM266-AS1, TMEM273, TMEM277P, TMEM35B,
TMEM37, TMEM39A, TMEM41A, TMEM42, TMEM44, TMEM50A, TMEM50B, TMEM51, TMEM52, TMEM59, TMEM60, TMEM63A, TMEM63B, TMEM64, TMEM67, TMEM68, TMEM69, TMEM70, TMEM79, TMEM80, TMEM86A, TMEM87A, TMEM87B, TMEM9, TMEM91,
TMEM94, TMEM95, TMEM9B, TMIE, TMIGD3, TMOD1, TMOD3, TMOD4, TMPO, TMPO-AS1, TMPOP2, TMPRSS4, TMPRSS6, TMSB10, TMSB15B, TMT1A, TMT1B, TMTC2, TMTC3, TMUB2, TMX1, TMX4, TNC, TNF, TNFAIP1,
TNFAIP2, TNFAIP3, TNFAIP6, TNFAIP8, TNFRSF10A-DT, TNFRSF10B, TNFRSF10D, TNFRSF11A, TNFRSF11B, TNFRSF12A, TNFRSF14, TNFRSF19, TNFRSF25, TNFRSF8, TNFSF13, TNFSF14, TNFSF18, TNFSF4, TNIK, TNIP1, TNIP2, TNIP3, TNK1, TNK2, TNKS,
TNKS2, TNKS2-DT, TNNC1, TNNI2, TNNI3, TNNT1, TNPO1, TNPO2, TNPO3, TNRC18, TNRC6A, TNRC6B, TNRC6C, TNS1, TNS2, TNS2-AS1, TNS3, TOB1, TOB1-AS1, TOB2, TOE1, TOGARAM1, TOGARAM2, TOLLIP, TOLLIP-DT,
TOM1, TOM1L1, TOM1L2, TOMM20, TOMM22, TOMM40, TOMM6, TOP1MT, TOP2A, TOP2B, TOP3A, TOP3B, TOP6BL, TOR1A, TOR1AIP1, TOR2A, TOR4A, TOX4, TP53, TP53AIP1, TP53BP2, TP53I11, TP53I13, TP53I3, TP53INP1,
TP53TG1, TP73, TPBG, TPCN1, TPD52L1, TPD52L2, TPGS1, TPI1P2, TPM1, TPM3, TPM4, TPP1, TPP2, TPRA1, TPRG1, TPRKB, TPRN, TPRXL, TPST1, TPST2, TPT1, TPTEP1, TRA2A, TRA2B, TRABD,
TRADD, TRAF1, TRAF3, TRAF3IP2, TRAF3IP2-AS1, TRAF3IP3, TRAF4, TRAF6, TRAF7, TRAJ11, TRAJ12, TRAJ43, TRAK1, TRAK2, TRAM1, TRAP1, TRAPPC12, TRAPPC13, TRAPPC14, TRAPPC2B, TRAPPC2L, TRAPPC3, TRAPPC4, TRAPPC5, TRAPPC6B,
TRAPPC8, TRAPPC9, TRAV9-2, TRBC1, TRBV12-2, TRBV12-4, TRBV13, TRBV30, TRCR1, TRD-AS1, TRDD2, TRDMT1, TREML1, TREX1, TREX2, TRG-AS1, TRGC2, TRIAP1, TRIB1, TRIB3, TRIDDENT, TRIL, TRIM13, TRIM16, TRIM2,
TRIM23, TRIM24, TRIM25, TRIM26, TRIM27, TRIM29, TRIM33, TRIM34, TRIM35, TRIM37, TRIM38, TRIM39, TRIM4, TRIM41, TRIM44, TRIM45, TRIM47, TRIM5, TRIM52, TRIM56, TRIM58, TRIM59, TRIM59-IFT80, TRIM6, TRIM6-TRIM34,
TRIM65, TRIM66, TRIM68, TRIM69, TRIM74, TRIM8, TRIOBP, TRIP10, TRIP12, TRIP13, TRIP4, TRIP6, TRIR, TRMT1, TRMT10A, TRMT10C, TRMT13, TRMT2A, TRMT44, TRMT6, TRMT61B, TRMU, TRNAU1AP, TRNP1, TRNT1,
TRPC1, TRPC4, TRPC4AP, TRPC6P1, TRPC6P7, TRPC7, TRPM1, TRPM2, TRPM7, TRPS1, TRPV2, TRPV6, TRUB2, TSACC, TSC1, TSC2, TSC22D1, TSC22D2, TSC22D4, TSEN2, TSEN34, TSEN54, TSFM, TSG101, TSGA10,
TSKU, TSKU-AS1, TSLIG1, TSLIG3B, TSLP, TSN, TSNARE1, TSNAXIP1, TSPAN1, TSPAN10, TSPAN13, TSPAN14, TSPAN18, TSPAN19, TSPAN32, TSPAN4, TSPAN9, TSPEAR, TSPEAR-AS1, TSR2, TSR3, TSSC4, TSSK3, TSSK6, TSTD1,
TSTD3, TTBK1, TTBK2, TTC1, TTC12, TTC13, TTC19, TTC21A, TTC21B, TTC22, TTC23, TTC23L, TTC23L-AS1, TTC24, TTC27, TTC28, TTC3, TTC31, TTC32, TTC33, TTC38, TTC39A, TTC39B, TTC4, TTC5,
TTC7A, TTC9C, TTF1, TTF2, TTI2, TTL, TTLL11, TTLL11-IT1, TTLL12, TTLL13, TTLL4, TTLL6, TTPAL, TTR, TTYH2, TTYH3, TUBA1B, TUBA1C, TUBA3FP, TUBA8, TUBAP11, TUBAP14, TUBB2A, TUBB2B, TUBB3,
TUBB4B, TUBGCP3, TUBGCP6, TUFM, TUFT1, TULP3, TULP4, TUSC1, TUT1, TVP23A, TVP23B, TVP23C, TVP23C-CDRT4, TWF1, TWF2, TWF2-DT, TWIST1, TXK, TXLNA, TXN, TXN2, TXNDC11, TXNDC12, TXNDC15, TXNDC5,
TXNDC9, TXNIP, TXNL1, TXNRD1, TXNRD2, TYMP, TYMS, TYRO3, TYRP1, TYW1, TYW3, TYW5, TZMP1, U2AF2, U2SURP, U2SURP-AS1, U47924.1, U47924.2, U73169.1, U91324.1, UACA, UAP1, UBA1, UBA2, UBA5,
UBA52, UBA6, UBA6-DT, UBA7, UBAC2, UBALD2, UBAP1, UBAP2, UBAP2L, UBASH3A, UBASH3B, UBB, UBC, UBE2B, UBE2C, UBE2CP2, UBE2D2, UBE2D3, UBE2D4, UBE2E3, UBE2F, UBE2F-SCLY, UBE2G1, UBE2G2, UBE2H,
UBE2I, UBE2I-AS1, UBE2J1, UBE2K, UBE2L3, UBE2N, UBE2O, UBE2Q1, UBE2Q1-AS1, UBE2Q2P1, UBE2Q2P12, UBE2Q2P13, UBE2R2, UBE2S, UBE2V1, UBE2V1P10, UBE2V1P4, UBE2V2, UBE2Z, UBE3B, UBE3D, UBE4A, UBE4B, UBFD1, UBIAD1,
UBL5, UBL7, UBL7-DT, UBN1, UBN2, UBOX5, UBP1, UBQLN1, UBQLN1-AS1, UBQLN2, UBQLN4, UBR2, UBR3, UBR7, UBTD1, UBTF, UBXN1, UBXN11, UBXN2A, UBXN6, UBXN7, UBXN8, UCA1, UCHL1-DT, UCHL5,
UCK1, UCK2, UCKL1, UCN, UFC1, UFD1, UFD1-AS1, UFL1, UFM1, UFSP2, UGCG, UGGT1, UGGT2, UGT2A3, UGT2B10, UGT2B4, UGT2B7, UHRF2, UICLM, UIMC1, ULK3, ULK4, UMPS, UNC119, UNC13D,
UNC79, UNC80, UNC93B1, UNK, UNKL, UPF2, UPF3A, UPK3B, UPP1, UPP2, UPP2-IT1, UPRT, UQCC2, UQCC3, UQCC5, UQCC6, UQCR10, UQCRBP2, UQCRC1, UQCRC2, UQCRH, URB1, URGCP, URGCP-MRPS24, URM1,
UROD, UROS, USE1, USF2, USHBP1, USP15, USP16, USP19, USP20, USP22, USP25, USP28, USP3, USP30, USP31, USP32, USP33, USP34, USP34-DT, USP37, USP38, USP38-DT, USP39, USP4, USP40,
USP42, USP45, USP47, USP48, USP53, USP54, USP6NL, USP9X, USPL1, UST, UTP11, UTP18, UTP20, UTP23, UTP25, UTP3, UTP6, UTRN, UVRAG, UVSSA, UXS1, UXT, UXT-AS1, VAC14, VAMP2,
VAMP8, VANGL1, VANGL2, VAPA, VARS1, VARS2, VASP, VAT1L, VAV2, VAX2, VCAM1, VCAN, VCL, VCP, VCPIP1, VCPKMT, VDAC1, VDAC1P13, VEGFD, VEPH1, VEZF1, VEZT, VGLL4, VIL1, VILL,
VIM, VIM-AS1, VIRMA, VIRMA-DT, VIT, VKORC1L1, VLDLR, VLDLR-AS1, VMA12, VMA21, VMP1, VN1R105P, VNN2, VNN3P, VPREB3, VPS11, VPS13B, VPS13B-DT, VPS13D, VPS16, VPS18, VPS25, VPS26C, VPS29, VPS33A,
VPS33B, VPS33B-DT, VPS36, VPS37A, VPS37B, VPS37C, VPS37D, VPS41, VPS45, VPS50, VPS51, VPS52, VPS53, VPS72, VPS8, VPS9D1, VRK1, VRK2, VRK3, VSIG10, VTA1, VTI1A, VTI1B, VTRNA1-1, VTRNA1-2,
VTRNA1-3, VWA1, VWA5A, VWA5B2, VWA7, VWA8, VWA8-AS1, VWC2L, VWCE, VXN, WAC, WARS1, WARS2, WARS2-AS1, WAS, WASF1, WASH3P, WASHC2A, WASHC2C, WASHC2FP, WASHC4, WASHC5, WASL, WASL-DT, WBP4,
WDCP, WDFY1, WDFY2, WDFY4, WDHD1, WDPCP, WDR1, WDR11, WDR11-DT, WDR12, WDR13, WDR17, WDR20, WDR24, WDR25, WDR26, WDR36, WDR37, WDR4, WDR43, WDR44, WDR45B, WDR46, WDR47, WDR48,
WDR53, WDR59, WDR6, WDR62, WDR7, WDR70, WDR73, WDR74, WDR77, WDR81, WDR83, WDR83OS, WDR87, WDR89, WDR90, WDR91, WEE1, WEE2-AS1, WEE2P1, WFDC2, WFDC21P, WHAMM, WHR1, WIF1, WIPF1,
WIPF2, WIPI1, WIZ, WNK2, WNK4, WNT1, WNT10A, WNT2B, WNT5A, WNT5B, WNT7A, WNT7B, WNT9B, WRAP53, WRNIP1, WSB2, WSCD1, WTAP, WWC1, WWC2, WWC2-AS1, WWP2, WWTR1, XBP1, XDH,
XIRP2, XKR4, XKR4-AS1, XKR6, XKR8, XKR9, XKRX, XNDC1N, XPA, XPC, XPNPEP1, XPO1, XPO6, XPO7, XPOT, XPOTP1, XRCC5, XRCC6, XRN1, XRN2, XRRA1, XTBD1, XXYLT1, XXYLT1-AS1, XYLB,
XYLT1, XYLT2, YAE1, YAE1-DT, YAF2, YAP1, YAP1-DT, YARS1, YARS2, YBEY, YBX1, YBX3, YEATS2, YIF1B, YIPF2, YIPF3, YIPF6, YJU2, YJU2B, YKT6, YLPM1, YME1L1, YOD1, YPEL1, YPEL3,
YPEL3-DT, YPEL4, YPEL5, YRDC, YTHDC1, YTHDC2, YTHDF1, YTHDF2, YTHDF3, YWHAB, YWHAE, YWHAQ, YWHAZ, Y_RNA, Z82244.2, Z93241.1, Z93930.2, Z93930.3, Z95114.4, Z97198.1, Z98749.1, Z99289.3, Z99572.1, Z99774.1, Z99943.1,
ZACN, ZAN, ZAP70, ZAR1L, ZBBX, ZBED11, ZBED2, ZBED3-AS1, ZBED4, ZBED5, ZBED5-AS1, ZBED6, ZBED8, ZBP1, ZBTB1, ZBTB10, ZBTB11, ZBTB12, ZBTB14, ZBTB20, ZBTB20-AS4, ZBTB21, ZBTB25, ZBTB26, ZBTB32,
ZBTB35, ZBTB37, ZBTB38, ZBTB4, ZBTB40, ZBTB42, ZBTB44, ZBTB44-DT, ZBTB45, ZBTB47, ZBTB5, ZBTB7A, ZBTB7B, ZC2HC1C, ZC3H10, ZC3H11A, ZC3H12C, ZC3H15, ZC3H18, ZC3H3, ZC3H4, ZC3H6, ZC3H7A, ZC3H7B, ZC3H8,
ZC3HAV1, ZC3HC1, ZCCHC12, ZCCHC2, ZCCHC24, ZCCHC4, ZCCHC8, ZCCHC9, ZCRB1, ZCWPW1, ZCWPW2, ZDHHC1, ZDHHC12, ZDHHC14, ZDHHC16, ZDHHC18, ZDHHC1P1, ZDHHC20, ZDHHC20P3, ZDHHC23, ZDHHC24, ZDHHC4, ZDHHC5, ZDHHC6, ZDHHC7,
ZDHHC8, ZEB1, ZEB1-AS1, ZEB2, ZEB2-AS1, ZER1, ZFAND2A, ZFAND2A-DT, ZFAND2B, ZFAND3, ZFAND3-DT, ZFAND4, ZFAND5, ZFAND6, ZFAS1, ZFHX2, ZFHX3, ZFHX4-AS1, ZFP1, ZFP36, ZFP36L1, ZFP37, ZFP64, ZFPL1, ZFR,
ZFTA, ZFTRAF1, ZFYVE1, ZFYVE21, ZFYVE26, ZGPAT, ZGRF1, ZHX2, ZKSCAN1, ZKSCAN2, ZKSCAN2-DT, ZKSCAN3, ZKSCAN4, ZKSCAN5, ZKSCAN7P1, ZKSCAN8, ZMAT2, ZMAT5, ZMIZ1, ZMIZ1-AS1, ZMPSTE24, ZMYM1, ZMYM5, ZMYM6, ZMYND11,
ZMYND8, ZNF106, ZNF134, ZNF138, ZNF141, ZNF142, ZNF143, ZNF143-AS1, ZNF148, ZNF155, ZNF165, ZNF169, ZNF175, ZNF182, ZNF184, ZNF189, ZNF19, ZNF195, ZNF2, ZNF200, ZNF202, ZNF205, ZNF211, ZNF212, ZNF213,
ZNF213-AS1, ZNF219, ZNF22-AS1, ZNF221, ZNF223, ZNF224, ZNF225, ZNF225-AS1, ZNF226, ZNF227, ZNF23, ZNF230, ZNF230-DT, ZNF232, ZNF232-AS1, ZNF235, ZNF250, ZNF252P, ZNF256, ZNF264, ZNF268, ZNF271P, ZNF274, ZNF276, ZNF280A,
ZNF280D, ZNF281, ZNF282, ZNF283, ZNF286A, ZNF292, ZNF295-AS1, ZNF3, ZNF304, ZNF318, ZNF320, ZNF324, ZNF329, ZNF331, ZNF335, ZNF33B, ZNF34, ZNF341-AS1, ZNF343, ZNF346, ZNF350, ZNF354B, ZNF358, ZNF383, ZNF384,
ZNF385D-AS2, ZNF391, ZNF394, ZNF395, ZNF397, ZNF398, ZNF407, ZNF407-AS1, ZNF408, ZNF410, ZNF417, ZNF425, ZNF426, ZNF426-DT, ZNF431, ZNF436, ZNF436-AS1, ZNF440, ZNF443, ZNF444, ZNF449, ZNF45, ZNF451, ZNF460, ZNF460-AS1,
ZNF461, ZNF473, ZNF474, ZNF475, ZNF48, ZNF484, ZNF487, ZNF490, ZNF491, ZNF497, ZNF502, ZNF503, ZNF503-AS2, ZNF507, ZNF513, ZNF514, ZNF518A, ZNF519, ZNF524, ZNF525, ZNF529, ZNF529-AS1, ZNF530, ZNF532, ZNF544,
ZNF547, ZNF549, ZNF552, ZNF554, ZNF558, ZNF561, ZNF561-AS1, ZNF566, ZNF566-AS1, ZNF57, ZNF576, ZNF579, ZNF580, ZNF581, ZNF583, ZNF584, ZNF585B, ZNF587B, ZNF592, ZNF593, ZNF594, ZNF594-DT, ZNF595, ZNF596, ZNF598,
ZNF599, ZNF605, ZNF606, ZNF606-AS1, ZNF608, ZNF609, ZNF610, ZNF613, ZNF614, ZNF620, ZNF623, ZNF624, ZNF627, ZNF628, ZNF629, ZNF641, ZNF644, ZNF646, ZNF649, ZNF653, ZNF658, ZNF668, ZNF669, ZNF670, ZNF670-ZNF695,
ZNF674, ZNF674-AS1, ZNF681, ZNF687, ZNF688, ZNF689, ZNF691, ZNF691-DT, ZNF696, ZNF697, ZNF7, ZNF702P, ZNF706, ZNF709, ZNF710, ZNF713, ZNF717, ZNF721, ZNF740, ZNF75D, ZNF76, ZNF767P, ZNF768, ZNF770, ZNF771,
ZNF775, ZNF776, ZNF784, ZNF785, ZNF786, ZNF787, ZNF789, ZNF79, ZNF790, ZNF791, ZNF792, ZNF8, ZNF8-DT, ZNF8-ERVK3-1, ZNF805, ZNF813, ZNF816, ZNF816-ZNF321P, ZNF821, ZNF823, ZNF827, ZNF830, ZNF839, ZNF84, ZNF84-DT,
ZNF850, ZNF850-DT, ZNF860, ZNF862, ZNF878, ZNF879, ZNF892, ZNF92, ZNFX1, ZNHIT2, ZNHIT3, ZNHIT6, ZNRD2, ZNRF1, ZNRF2, ZNRF3-AS1, ZP3, ZPBP2, ZPLD1, ZRANB2, ZRANB2-DT, ZRANB3, ZSCAN12, ZSCAN16-AS1, ZSCAN2,
ZSCAN21, ZSCAN26, ZSCAN30, ZSCAN31, ZSCAN9, ZSWIM4, ZSWIM5, ZSWIM7, ZSWIM8, ZUP1, ZW10, ZWILCH, ZYX, ZZEF1, ZZZ3

Factor: NFIC (nuclear factor I C)
